Organism: Homo sapiens
Source: MSigDB 2026.2.Hs, GO biological process

Members (59):
ANK3, ASIC5, AVP, AVPR1A, CACNG2, CACNG3, CACNG4, CACNG5, CACNG7, CACNG8, CARTPT, CHRNA1, CHRNB4, CNTNAP1, CNTNAP2, DRD1, FGF12, FMR1, GBA1, GHRL, GHSR, GLRA1, GPER1, GRIA1, GRP,
HCRT, ITGA2, KCNA1, KCNA2, KCND2, KCNK2, KCNK4, KCNMB1, KCNMB2, KCNMB3, KCNMB4, MTNR1B, MTOR, MYH14, NALCN, NALF1, NPR2, NPY2R, OPRM1, P2RX1, PAFAH1B1, PENK, RGS21, S1PR1, SCN11A,
SCN1B, SCN2A, SCN4B, SCN9A, SOD1, SPTBN4, TRPA1, UNC79, UNC80

Gene set: GOBP_TRANSMISSION_OF_NERVE_IMPULSE
transmission of nerve impulse
Exact source: GO:0019226
